methylmalonic aciduria due to methylmalonyl-CoA mutase deficiency
Caenorhabditis elegans, Alliance of Genome Resources disease annotations

A methylmalonic acidemia characterized by accumulation of methylmalonic acid in the blood that is unresponsive to vitamn B12 therapy and that has material basis in mutation in the MUT gene on chromosome 6p12.3.

Identifier: DOID:0060740
Synonyms: MAMM; methylmalonic acidemia due to methylmalonyl-CoA mutase deficiency; MMA due to MCM Deficiency; vitamin B12-unresponsive methylmalonic aciduria
Parent terms: is a methylmalonic acidemia
Evidence codes: IEA electronic annotation

Associated genes (1):
- mmcm-1 (putative methylmalonyl-CoA mutase, mitochondrial): implicated via orthology, IEA based on MMUT (Hsa), Mmut (Mmu)
